Organism: Mus musculus
Source: Alliance of Genome Resources curated wild-type expression
Aspect: anatomical structure

Genes expressed here (24):
- Adam11 (a disintegrin and metallopeptidase domain 11): (TS28, RNA in situ) PMID:12088751
- Adgrl1 (adhesion G protein-coupled receptor L1): (TS28, immunohistochemistry) PMID:28018171; (TS28, RNA in situ) PMID:28018171
- Atp9b (ATPase, class II, type 9B): (TS28, RNA in situ) PMID:11015572
- Bsg (basigin): (TS28, RNA in situ) PMID:9572580
- C1ql2 (complement component 1, q subcomponent-like 2): (TS28, RNA in situ) PMID:20525073
- Cadps (Ca2+-dependent secretion activator): (TS28, immunohistochemistry) PMID:16506193
- Cbln1 (cerebellin 1 precursor protein): (TS28, RNA in situ) PMID:16930405
- Cntn5 (contactin 5): (TS28, immunohistochemistry) PMID:28346043; (TS28, RNA in situ) PMID:28346043
- Cntn6 (contactin 6): (TS28, immunohistochemistry) PMID:28018171; (TS28, RNA in situ) PMID:28018171
- Cygb (cytoglobin): (TS28, RNA in situ) PMID:16899760
- Epha5 (Eph receptor A5): (TS28, knock-in reporter) PMID:19326470
- Fam124b (family with sequence similarity 124, member B): (TS28, immunohistochemistry) PMID:23285124
- Gpr155 (G protein-coupled receptor 155): (TS28, RNA in situ) PMID:20537985
- Hspb8 (heat shock protein family B (small) member 8): (TS28, RNA in situ) PMID:22213583
- Htr1b (5-hydroxytryptamine (serotonin) receptor 1B): (TS27, RNA in situ) PMID:16824687
- Htr1d (5-hydroxytryptamine (serotonin) receptor 1D): (TS27, RNA in situ) PMID:16824687
- Lsamp (limbic system-associated membrane protein): (TS28, RNA in situ) PMID:24633737; (TS28, knock-in reporter) PMID:24633737
- Med1 (mediator complex subunit 1): (TS28, RNA in situ) PMID:12270043
- Mtmr2 (myotubularin related protein 2): (TS28, RNA in situ) PMID:12045210
- Rgma (repulsive guidance molecule family member A): (TS28, RNA in situ) PMID:15053976
- Rgmb (repulsive guidance molecule family member B): (TS28, RNA in situ) PMID:15053976
- Slc1a2 (solute carrier family 1 (glial high affinity glutamate transporter), member 2): (TS28, RNA in situ) PMID:8601800
- Slc1a3 (solute carrier family 1 (glial high affinity glutamate transporter), member 3): (TS28, RNA in situ) PMID:8601800
- Spire1 (spire type actin nucleation factor 1): (TS28, RNA in situ) PMID:20723621

Structure: anterior dorsal thalamic nucleus
Identifier: EMAPA:35129
Parent terms: is a thalamic nucleus; part of anterior thalamic group
